# very long-chain fatty acid-CoA ligase activity (GO:0031957)

Organism: Mus musculus
Source: miEAA, GO Annotations indirect mature

microRNAs (16):
- mmu-miR-1195
- mmu-miR-15a-5p
- mmu-miR-181a-5p
- mmu-miR-224-5p
- mmu-miR-24-3p
- mmu-miR-3082-5p
- mmu-miR-3089-5p
- mmu-miR-362-5p
- mmu-miR-466f-3p
- mmu-miR-466q
- mmu-miR-467f
- mmu-miR-501-5p
- mmu-miR-665-3p
- mmu-miR-669c-3p
- mmu-miR-706
- mmu-miR-804
